# Leiomyomatosis and renal cell cancer hereditary

Organism: Homo sapiens
Source: Enrichr library Rare Diseases AutoRIF ARCHS4 Predictions
Set type: genes associated with a disease
Resource: https://amp.pharm.mssm.edu/geneshot/

Genes (200):
PPM1G, WDR1, MYBL2, TKT, IPO4, NUP153, CDC42BPB, RANGAP1, CCAR2, DAZAP1, PTPA, INPPL1, EEF2, PKM, YBX1, ATXN2L, E2F1, ACLY, RAVER1, GTF3C1, NOC2L, SCAF1, KDM5C, SEC16A, TAOK2,
KIFC1, DHX37, SLC1A5, WDR5, GCN1, MCM2, VCP, SPINDOC, ABCC1, PRPF8, HYOU1, EIF4H, UBAP2L, IRAK1, PYCR1, INCENP, STIP1, NFE2L1, SRCAP, HNRNPAB, CNOT1, HSPA9, AARS1, HCFC1, U2AF2,
DDB1, NCAPD2, ILF3, MFN2, NELFB, UBTF, KHSRP, SERBP1, EIF5A, NPLOC4, INTS1, TAF15, SNRNP200, UPF1, HDGF, PSMD2, HNRNPU, CTNNA1, NACC1, XAB2, HMGXB3, CALR, CHERP, PDIA4, SPAG5,
TRAP1, SURF4, POM121, AKT1, SZRD1, NSUN2, ICMT, HNRNPUL1, CARM1, ANKRD52, PRKDC, P4HB, LARP1, RAB35, LONP1, NUP205, RAD23B, RCC1, CCT7, SMARCD2, SART1, UBE3C, AP3D1, ABL1, PHRF1,
SHMT2, HDLBP, ERF, SENP3, TPD52L2, PTBP1, XPOT, HIRA, TTLL12, SLC4A2, RCC2, EIF3C, DDX42, GATAD2A, IPO7, SLC39A7, PABPC4, DAG1, TRAF7, TRRAP, LRPPRC, NOMO1, APH1A, USP5, ZNF768,
GANAB, NOP9, PIP5K1A, AFG3L2, SMG5, CCT3, LMNB1, PCNX3, SMPD4, AKT1S1, LMNB2, SUPT6H, FLII, NOP14, CNOT3, PPP5C, TPX2, ACTN4, NCAPD3, HNRNPL, AHCY, CLUH, DNM2, LRRC59, MAPKAP1,
PES1, ETF1, SSRP1, ACIN1, EIF4G1, BLTP2, SND1, TRIM28, BAG6, HNRNPF, NCAPG2, BSG, HUWE1, MCM4, STRN4, SEPTIN9, ZDHHC5, ATAD3A, PRKCSH, ILRUN, SEC61A1, FAM120A, CHD4, SDF4, ALDOA,
PRPF19, DDX54, PPIF, PACSIN2, MYO1C, VARS1, DLST, POLD1, MYBBP1A, CAD, SRRT, ALYREF, OGDH, KPNB1, EIF3B, MOGS, SMARCD1, PLCB3, NUP188, MAZ, PSMD3, MLEC, UBR4, PRRC2A, CERS2
